Term: dermatopathia pigmentosa reticularis
Species: Homo sapiens
Database: DISEASES (Jensen lab), knowledge channel; confidence from 1 to 5
Description: An ectodermal dysplasia characterized by reticulate hyperpigmentation, noncicatricial alopecia, and onychodystrophy that has material basis in heterozygous mutation in the KRT14 gene on chromosome 17q21.2.
Identifier: DOID:0111342
Synonyms: DPR
Parent terms: is a autosomal dominant disease; is a ectodermal dysplasia; is a nail disease; is a Hyperpigmentation; is a Skin Neoplasms; is a alopecia

Genes annotated directly (1):
- KRT14 (keratin 14): confidence 5, MedlinePlus
